Organism: Mus musculus
Source: miEAA, miRTarBase mature

microRNAs (1):
- mmu-miR-124-3p

microRNA set: Mpv17l2
